RNF43 (Homo sapiens): relations recorded in MSigDB transcription factor motif sets

RNF43 has its expression controlled by CBFA2T2; CBFA2T3; CEBPA; DDIT3; EBF2; EN1; ETS2; FOXN1; FOXO4; HMGA1; HOXA4; LEF1; MEF2A; MYC; MYCN; PBX1; PITX2; REL; RELA; RUNX1; SRY; STAT4; STAT5A; STAT6; TLX2.
RNF43 has its expression controlled by YY1; ZEB1; ZNF384.